EPHB3 (Homo sapiens): relations recorded in MSigDB transcription factor motif sets

EPHB3 has its expression controlled by EBF2; EGR2; FOXF2; FOXO1; FOXO4; GATA3; HIF1A; HNF1A; LEF1; POU2F1; POU3F1; SOX5; SP1.